# dbp

Organism: Homo sapiens
Source: Harmonizome dataset GeneRIF Biological Term Annotations
Set type: biological term
Association: gene-biological term associations from literature-supported statements describing functions of genes
Measurement: association by literature curation

D site of albumin promoter (albumin D-box) binding protein. The protein encoded by this gene is a member of the PAR bZIP transcription factor family and binds to specific sequences in the promoters of several genes, such as albumin, CYP2A4, and CYP2A5. The encoded protein can bind DNA as a homo- or heterodimer and is involved in the regulation of some circadian rhythm genes. [provided by RefSeq, Jul 2014] (NCBI Entrez Gene Database, 1628)

Genes (17):
CRY2, HSD3B1, ADRB1, BMAL1, HSD17B4, PER3, LPL, AVPR1A, ACE, GC, CYP27B1, PER1, PER2, DBP, AGTR1, TGFB2, LEP
